Organism: Saccharomyces cerevisiae S288C
Source: Alliance of Genome Resources disease annotations
Evidence codes: IEA electronic annotation

Associated genes (1):
- LYS9 (saccharopine dehydrogenase (NADP+, L-glutamate-forming)): implicated via orthology, IEA based on AASS (Hsa)

Disease: hyperlysinemia
An amino acid metabolic disorder that involves an abnormal increase of lysine in the blood.
Identifier: DOID:9274
Synonyms: AASS-related disorder; familial hyperlysinemia; familial hyperlysinemias; hyperlysinemias; hyperlysinemia type I; Hyperlysinuria With Hyperammonemia
Parent terms: is a Metabolic Brain Diseases, Inborn; is a amino acid metabolic disorder
